Organism: Rattus norvegicus
Source: Rat Genome Database disease ontology annotations
Evidence codes: ISO sequence orthology

Genes annotated directly (2):
- Pycr1 (pyrroline-5-carboxylate reductase 1): ISO from ClinVar PMID:19648921
- Polr3a (RNA polymerase III subunit A): ISO from OMIM; ISO from ClinVar PMID:16199547

Disease: Wiedemann-Rautenstrauch syndrome
A progeroid syndrome that is characterized by intrauterine growth retardation, failure to thrive, short stature, a progeroid appearance, hypotonia, and variable mental impairment and that has material basis in compound heterozygous mutation in the POLR3A gene on chromosome 10q22.
Identifier: DOID:0081333
Synonyms: neonatal progeroid syndrome; neonatal pseudo-hydrocephalic progeroid syndrome; WDRTS; WIEDEMANN-RAUTENSTRAUCH-LIKE PROGEROID SYNDROME
Parent terms: is a autosomal recessive disease; is a progeroid syndrome; is a progeria; is a Fetal Growth Retardation
